TNFRSF11B (Homo sapiens): relations recorded in curated interaction databases

TNFRSF11B interacts with FN1 (HPRD) [PMID 15799029]; HNF4A (BIND) [PMID 14988562]; HTT (IntAct) [PMID 32814053]; KPRP (BioGRID) [PMID 33961781]; PSEN1 (IntAct) [PMID 32814053]; SCRN1 (BioGRID) [PMID 33961781]; THBS1 (HPRD) [PMID 15799029]; TNFRSF11A (IntAct) [PMID 14741739, 23333834]; TNFSF10 (HPRD) [PMID 9520411]; TNFSF11 (IntAct/BioGRID/HPRD) [PMID 9520411, 9568710, 10225954, 12221720, 14741739, 17530461 and 1 more]; TNFSF13 (BioGRID/HPRD) [PMID 10706119]; TP53 (BioGRID) [PMID 32807901]; VTN (HPRD) [PMID 15799029]; VWF (HPRD) [PMID 15799029].